Organism: Homo sapiens
Source: Harmonizome dataset DisGeNET Gene-Disease Associations
Set type: disease
Association: gene-disease associations curated from genetic association studies
Measurement: genetic association by data aggregation from genome-wide association and other genetic association studies

Genes (14):
BCL2, NTRK1, MMP1, MMP9, CSF1R, CD163, CASP3, CSF1, TNF, TNFRSF11A, TNFSF11, TNFRSF11B, MOAP1, SPP1

Gene list: Pigmented Villonodular Synovitis
Link: https://www.disgenet.org/browser/0/1/0/C0039106
